submandibular gland primordium epithelium
Mus musculus, Alliance of Genome Resources curated wild-type expression

Identifier: EMAPA:17756
Parent terms: is a salivary gland primordium epithelium; part of submandibular gland primordium
Aspect: anatomical structure

Genes expressed here (80):
- Acta2 (actin alpha 2, smooth muscle, aorta): (TS22, immunohistochemistry) PMID:15740708
- Aifm1 (apoptosis-inducing factor, mitochondrion-associated 1): (TS21, immunohistochemistry) PMID:38103869
- Alcam (activated leukocyte cell adhesion molecule): (TS22, RNA in situ) PMID:12799069
- Ano1 (anoctamin 1, calcium activated chloride channel): (TS23, RNA in situ) PMID:19059364; (TS21, RNA in situ) PMID:19059364; 1 more
- Aqp11 (aquaporin 11): (TS23, RNA in situ) PMID:20156259; (TS22, RNA in situ) PMID:20156259
- Atp1a1 (ATPase, Na+/K+ transporting, alpha 1 polypeptide): (TS22, immunohistochemistry) PMID:23789091
- Axin2 (axin 2): (TS22, knock-in reporter) PMID:21806977
- Cdh1 (cadherin 1): (TS22, immunohistochemistry) PMID:8950514; (TS22, immunohistochemistry) PMID:27841695; 6 more
- Cdk11b (cyclin dependent kinase 11B): (TS22, RNA in situ) PMID:2069872; (TS23, RNA in situ) PMID:2069872
- Ceacam1 (CEA cell adhesion molecule 1): (TS22, immunohistochemistry) PMID:23613893
- Chrm1 (cholinergic receptor, muscarinic 1, CNS): (TS20, immunohistochemistry) PMID:35427599
- Col4a1 (collagen, type IV, alpha 1): (TS21, RNA in situ) PMID:38103869; (TS21, immunohistochemistry) PMID:38103869
- Col4a2 (collagen, type IV, alpha 2): (TS21, RNA in situ) PMID:38103869
- Ctnnb1 (catenin beta 1): (TS21, immunohistochemistry) PMID:8950514; (TS22, immunohistochemistry) PMID:8950514
- Cxadr (coxsackie virus and adenovirus receptor): (TS23, RNA in situ) PMID:21267068
- Cxcr4 (C-X-C motif chemokine receptor 4): (TS22, RNA in situ) PMID:20003423
- Dsp (desmoplakin): (TS22, immunohistochemistry) PMID:8950514; (TS21, immunohistochemistry) PMID:8950514
- Eaf2 (ELL associated factor 2): (TS23, RNA in situ) PMID:14517999
- Ebag9 (estrogen receptor-binding fragment-associated gene 9): (TS21, immunohistochemistry) PMID:38103869
- Edar (ectodysplasin-A receptor): (TS22, RNA in situ) PMID:12972005; (TS21, RNA in situ) PMID:12972005
- Egfr (epidermal growth factor receptor): (TS21, immunohistochemistry) PMID:9389768; (TS22, immunohistochemistry) PMID:9389768; 2 more
- Eif2b1 (eukaryotic translation initiation factor 2B, subunit alpha): (TS23, RNA in situ) PMID:21267068
- Epcam (epithelial cell adhesion molecule): (TS20, immunohistochemistry) PMID:33305192; (TS22, immunohistochemistry) PMID:33305192
- Epha1 (Eph receptor A1): (TS21, RNA in situ) PMID:25073978
- Epha2 (Eph receptor A2): (TS22, immunohistochemistry) PMID:8183555; (TS22, RNA in situ) PMID:25073978; 1 more
- Epha8 (Eph receptor A8): (TS22, RNA in situ) PMID:25073978; (TS21, RNA in situ) PMID:25073978
- Erbb2 (erb-b2 receptor tyrosine kinase 2): (TS22, immunohistochemistry) PMID:15254894
- Erbb3 (erb-b2 receptor tyrosine kinase 3): (TS22, immunohistochemistry) PMID:15254894
- Esrp2 (epithelial splicing regulatory protein 2): (TS23, RNA in situ) PMID:21267068
- Fgfbp1 (fibroblast growth factor binding protein 1): (TS22, immunohistochemistry) PMID:11819092
- Fyttd1 (forty-two-three domain containing 1): (TS23, RNA in situ) PMID:21267068
- Gask1b (golgi associated kinase 1B): (TS22, RNA in situ) PMID:18956345
- Grb7 (growth factor receptor bound protein 7): (TS22, immunohistochemistry) PMID:39343875
- Gys1 (glycogen synthase 1, muscle): (TS23, immunohistochemistry) PMID:41518429; (TS21, immunohistochemistry) PMID:41518429
- Hbegf (heparin-binding EGF-like growth factor): (TS21, RNA in situ) PMID:11518516
- Hmga2 (high mobility group AT-hook 2): (TS22, RNA in situ) PMID:9824208
- Homer1 (homer scaffolding protein 1): (TS22, immunohistochemistry) PMID:32070057
- Homer2 (homer scaffolding protein 2): (TS22, immunohistochemistry) PMID:32070057
- Homer3 (homer scaffolding protein 3): (TS22, immunohistochemistry) PMID:32070057
- Hspg2 (perlecan (heparan sulfate proteoglycan 2)): (TS21, RNA in situ) PMID:38103869
- Itga6 (integrin alpha 6): (TS22, immunohistochemistry) PMID:8409377; (TS23, immunohistochemistry) PMID:8409377
- Kit (Kit proto-oncogene receptor tyrosine kinase): (TS22, immunohistochemistry) PMID:23789091
- Krt14 (keratin 14): (TS20, immunohistochemistry) PMID:33305192; (TS22, immunohistochemistry) PMID:33305192
- Krt17 (keratin 17): (TS22, immunohistochemistry) PMID:9786956
- Krt5 (keratin 5): (TS22, immunohistochemistry) PMID:33305192; (TS22, immunohistochemistry) PMID:23789091; 1 more
- Krt8 (keratin 8): (TS21, immunohistochemistry) PMID:17601529
- Lama1 (laminin, alpha 1): (TS21, immunohistochemistry) PMID:17601529
- Lama5 (laminin, alpha 5): (TS21, immunohistochemistry) PMID:14568553; (TS21, immunohistochemistry) PMID:17601529; 1 more
- Lamb1 (laminin B1): (TS21, RNA in situ) PMID:38103869
- Lamc1 (laminin, gamma 1): (TS21, RNA in situ) PMID:38103869
- Mdk (midkine): (TS22, immunohistochemistry) PMID:7867507; (TS22, immunohistochemistry) PMID:41732276; 1 more
- Met (met proto-oncogene, receptor tyrosine kinase): (TS22, RT-PCR) PMID:14517989
- Mia (MIA SH3 domain containing): (TS23, RNA in situ) PMID:18342301
- Mki67 (antigen identified by monoclonal antibody Ki 67): (TS21, immunohistochemistry) PMID:41518429
- Mmp2 (matrix metallopeptidase 2): (TS21, RNA in situ) PMID:1373140
- Msx2 (msh homeobox 2): (TS23, RNA in situ) PMID:9672840; (TS23, immunohistochemistry) PMID:9672840; 4 more
- Net1 (neuroepithelial cell transforming gene 1): (TS21, RNA in situ) PMID:38103869
- Nid1 (nidogen 1): (TS22, immunohistochemistry) PMID:9043083
- Nutf2 (nuclear transport factor 2): (TS23, RNA in situ) PMID:21267068
- P4hb (prolyl 4-hydroxylase, beta polypeptide): (TS21, immunohistochemistry) PMID:38103869
- Pax9 (paired box 9): (TS21, RNA in situ) PMID:38103869
- Pdgfa (platelet derived growth factor, alpha): (TS22, RNA in situ) PMID:1451656; (TS22, immunohistochemistry) PMID:18559345
- Pdgfb (platelet derived growth factor subunit B): (TS22, immunohistochemistry) PMID:18559345
- Pdgfc (platelet-derived growth factor, C polypeptide): (TS22, RNA in situ) PMID:10960785
- Pdgfra (platelet derived growth factor receptor, alpha polypeptide): (TS22, immunohistochemistry) PMID:18559345
- Pitrm1 (pitrilysin metallepetidase 1): (TS22, RNA in situ) PMID:19877269
- Pitx1 (paired-like homeodomain transcription factor 1): (TS23, RNA in situ) PMID:9226452; (TS21, RNA in situ) PMID:9226452
- Prol1 (proline rich, lacrimal 1): (TS22, RNA in situ) PMID:9651522
- Ptn (pleiotrophin): (TS22, immunohistochemistry) PMID:7867507
- Pygb (brain glycogen phosphorylase): (TS23, immunohistochemistry) PMID:41518429
- Rab6a (RAB6A, member RAS oncogene family): (TS21, immunohistochemistry) PMID:38103869
- Rarg (retinoic acid receptor, gamma): (TS22, RNA in situ) PMID:1966045
- Sox10 (SRY (sex determining region Y)-box 10): (TS21, RNA in situ) PMID:38103869
- Sox9 (SRY (sex determining region Y)-box 9): (TS21, RNA in situ) PMID:38103869
- Tgfbr1 (transforming growth factor, beta receptor I): (TS21, immunohistochemistry) PMID:7641785
- Tgfbr2 (transforming growth factor, beta receptor II): (TS21, immunohistochemistry) PMID:7641785
- Tgm2 (transglutaminase 2, C polypeptide): (TS22, immunohistochemistry) PMID:15740708; (TS22, RNA in situ) PMID:15740708
- Tjp1 (tight junction protein 1): (TS23, immunohistochemistry) PMID:20003423; (TS22, immunohistochemistry) PMID:8950514
- Tnfrsf19 (tumor necrosis factor receptor superfamily, member 19): (TS23, RNA in situ) PMID:21267068
- Trim37 (tripartite motif-containing 37): (TS22, RNA in situ) PMID:11578880
